Disease: RNASEH2A-related type 1 interferonopathy
Species: Homo sapiens
Database: GenCC gene-disease validity submissions
Identifier: MONDO:0700259

Genes (1):
- RNASEH2A (ribonuclease H2 subunit A): definitive (autosomal recessive, ClinGen) PMID:16845400 PMID:23592335
